PMC8046804-41467 2021 22478 MOESM11 ESM.xlsx-Del AA-TCGA-Unnamed 26 TEAD1
Homo sapiens, Enrichr library Rummagene transcription factors

Study: PMC8046804
Set type: gene sets mined from supplementary tables of open-access papers
Resource: https://rummagene.com/

Genes (66):
PI4KA, ZDHHC8, CLDN5, COMT, GSC2, CRKL, UBE2L5, CDC45, PEX26, ESS2, GP1BB, KLHL22, SLC25A18, LZTR1, CCDC116, UFD1, HIRA, RIMBP3C, AIFM3, TANGO2, SCARF2, TUBA8, RIMBP3, ARVCF, RIMBP3B,
GNB1L, SDF2L1, MED15, CCT8L2, SNAP29, DGCR2, CECR2, TMEM191C, YPEL1, PPIL2, PRODH, HIC2, DGCR6, TRMT2A, UBE2L3, MRPL40, MICAL3, SLC25A1, BID, CCT8L1P, SLC7A4, DGCR8, IL17RA, P2RX6, USP18,
BCL2L13, TBX1, TSSK2, THAP7, USP41P, RANBP1, DCAF5, RTN4R, HDHD5, TXNRD2, YDJC, SERPIND1, TMEM191B, TMEM121B, DGCR6L, ATP6V1E1
